PIN1 (peptidylprolyl cis/trans isomerase, NIMA-interacting 1)
Homo sapiens, ChEA3 tissue library, breast

Content: genes co-expressed with the factor in samples of this tissue

Co-expressed genes (300):
MRPL4 PGLS CCDC124 BABAM1 MVB12A CLPP MICOS13 STX10 UBL5 DRAP1 ARL2 DOHH SAC3D1 CLTA RPS19BP1 NDUFB7 DTYMK MAP2K2 ATP5F1D NOSIP CCDC85B RFXANK CTB-50L17.10 ARL16 FBXL12
KEAP1 GCAT SNAPC2 PPP1R14B SNRPB ECSIT HSPBP1 RUVBL2 TMED1 TSSC4 PRPF31 WDR18 EXOSC5 C1orf122 MRPL34 TSR3 CD320 FAM174C BCL2L12 CDC37 ADPRS ARMC6 EIF6 ELP6 DCTN3
MRPL23 AARSD1 TSPO REX1BD MRPL12 SMG9 PIH1D1 TPGS1 IFRD2 UBE2M PSMD13 ATAD3A RNASEH2A FARSA MRPS15 ARL6IP4 AURKAIP1 GTPBP3 RNH1 TECR PUSL1 GALE MRPL54 CUTA HOMER3
HINT2 MZT2A CCHCR1 ABHD8 SSNA1 ZNF787 TOMM40 MAD1L1 ARHGDIA GUK1 QPCTL MRPS24 SCAND1 ATG4D OCEL1 TRIR COPE AC012314.1 AC012314.2 AC012314.3 AC012314.4 AC012314.5 AC012314.6 DDX39A ITPA
BRMS1 C19orf53 MBD3 PMM1 SDF2L1 CHCHD6 PPAN ALYREF C11orf68 TBCB TMEM160 SGTA PFN1 FAAP20 THOP1 PRADC1 ADISSP AURKB RBM42 CDC20 GRHPR PPIH PAFAH1B3 FDX2 SIRT6
SEC61G IDH3B AIP FXR2 HPCAL1 POLD2 RPS6KA4 R3HCC1 RP11-467L13.5 MZT2B CIAO2B CENPM CAPG RAD23A GADD45GIP1 MRPS26 TK1 FPGS JOSD2 MRPS17 PLAC8 YDJC POLD1 PSMC3IP AC002398.9
ZNF593 LYPLA2 DHX30 RAB34 CAVIN3 CCNQ SLC39A3 NDUFA7 EIF3G COX6B1P4 RPL13AP20 ERI3 MRPL55 SPC24 WDR83OS HRAS CHCHD2 SNRPA SYDE1 DCPS RASSF1 MYDGF DUS3L WDR83 BAX
S100A6 GCDH KPTN EXOSC7 PPIE GAMT ATP5PDP3 NPM3 DDA1 C19orf25 ACOT7 MTFP1 LGALS1 PRELID1P1 DNAJC9 STK32C FASTKD4 NR1H2 BCL7C UQCRC1 DGCR6L G6PC3 MECR SNRPC LSM2
CREB3 UROS DNTTIP1 ZNF653 ACTG1P20 SIVA1 NT5C COTL1 TEN1 SMIM29 ELOF1 FKBP2 DDX49 TMEM156 NT5C3B PFDN6 ZNF511 PTRH1 RRP9 NAA10 MYL6B ENDOG LONP1 TRAPPC5 KIFC1
PSPH ZNF524 ACD EMC6 KXD1 WDR46 SNX15 MVD DNPH1 ASF1B TBCC ALKBH7 BRI3 STAMBPL1 FAM3A PDHB TSPAN4 SSU72 S100A3 PSMG3 FAU RPS15 TMEM147 ZMAT5 ARHGEF18
NDUFA13 CUEDC2 SH3GL1 RIC8A RPL18A ERCC2 MRM1 FANCE UBTD1 RRP36 DCAF15 B3GAT3 CDCA3 TOR4A C11orf98 ETV2 CLIC1 CAMK1 KRTAP2-3 KATNB1 CARS2 NFKBIE LSM10 TYMS EPN1
SLX9 GSK3A UQCRFS1P1 EHD1 NAA38 WDR54 H2AX UBE2S ISOC2 PEPD C3orf18 APBA3 BYSL FANCG GPS2 SLC22A20P PRELID1 BIRC5 DEXI COPS7B MON1A OSGEP UBA52 CDK5RAP1 REEP2
